Curated Gene Ontology annotations of one organism
Evidence codes: ISS sequence or structural similarity

mitochondrial inner membrane (cellular component, GO:0005743)
- MT-ND4L (NADH-ubiquinone oxidoreductase chain 4L): located in, ISS

respiratory chain complex I (cellular component, GO:0045271)
- MT-ND4L: part of, ISS

NADH dehydrogenase (ubiquinone) activity (molecular function, GO:0008137)
- MT-ND4L: enables, ISS

Organism: Microcebus mamiratra
